GTEx eQTL 2025
Organism: Homo sapiens
Source: Harmonizome
Significance values for all gene-SNP pairs testing likelihood that SNP affects gene expression

chr11_817786_C_T_b38: CRACR2B
  SNP on Chromosome 11 (Genotype Tissue Expression, rs10902223)
chr16_707459_A_C_b38: FBXL16
  SNP on Chromosome 16 (Genotype Tissue Expression, rs13336260)
chr6_42216662_C_T_b38: MRPS10
  SNP on Chromosome 6 (Genotype Tissue Expression, rs13197564)
chr17_46014622_T_C_b38: LRRC37A3, LRRC37A2
  SNP on Chromosome 17 (Genotype Tissue Expression, rs62062271)
chr2_241302291_C_T_b38: HDLBP
  SNP on Chromosome 2 (Genotype Tissue Expression, rs73018185)
chr5_168519961_T_C_b38: FBLL1
  SNP on Chromosome 5 (Genotype Tissue Expression, rs17664670)
chr16_10373326_T_C_b38: ATF7IP2
  SNP on Chromosome 16 (Genotype Tissue Expression, rs62025894)
chr12_135498_C_T_b38: IQSEC3
  SNP on Chromosome 12 (Genotype Tissue Expression, rs73036135)
chr2_70739788_C_A_b38: ADD2
  SNP on Chromosome 2 (Genotype Tissue Expression, rs11126292)
chr7_103090660_C_T_b38: ARMC10
  SNP on Chromosome 7 (Genotype Tissue Expression, rs1974716)
chr9_35752255_G_A_b38: GBA2
  SNP on Chromosome 9 (Genotype Tissue Expression, rs1570249)
chr2_10581819_C_T_b38: NOL10
  SNP on Chromosome 2 (Genotype Tissue Expression, rs12617968)
chr16_935891_C_T_b38: LMF1
  SNP on Chromosome 16 (Genotype Tissue Expression, rs7202647)
chr6_30868712_TC_T_b38: VARS2
  SNP on Chromosome 6 (Genotype Tissue Expression, rs9278786)
chr12_946864_C_G_b38: RAD52
  SNP on Chromosome 12 (Genotype Tissue Expression, rs12822733)
chr17_4968223_T_C_b38: SPAG7
  SNP on Chromosome 17 (Genotype Tissue Expression, rs16954304)
chr2_216619506_T_C_b38: IGFBP2
  SNP on Chromosome 2 (Genotype Tissue Expression, rs17496232)
chr2_190324913_T_C_b38: HIBCH
  SNP on Chromosome 2 (Genotype Tissue Expression, rs62181998)
chr2_238426762_G_C_b38: ASB1
  SNP on Chromosome 2 (Genotype Tissue Expression, rs482775)
chr2_74505288_T_G_b38: MOGS
  SNP on Chromosome 2 (Genotype Tissue Expression, rs2240443)
chr6_34809372_T_A_b38: BLTP3A
  SNP on Chromosome 6 (Genotype Tissue Expression, rs66506671)
chr7_95356868_C_T_b38: PON2
  SNP on Chromosome 7 (Genotype Tissue Expression, rs4141217)
chr19_50006533_A_G_b38: VRK3
  SNP on Chromosome 19 (Genotype Tissue Expression, rs148935239)
chr17_46267681_A_ACT_b38: LRRC37A3, LRRC37A2
  SNP on Chromosome 17 (Genotype Tissue Expression, rs74597047)
chr3_50091966_C_T_b38: RBM6
  SNP on Chromosome 3 (Genotype Tissue Expression, rs2013208)
chr2_159861341_C_T_b38: LY75-CD302
  SNP on Chromosome 2 (Genotype Tissue Expression, rs9636280)
chr2_190545862_G_A_b38: NAB1
  SNP on Chromosome 2 (Genotype Tissue Expression, rs13417310)
chr7_37849025_C_T_b38: NME8
  SNP on Chromosome 7 (Genotype Tissue Expression, rs4720262)
chr10_5000102_T_C_b38: AKR1C2
  SNP on Chromosome 10 (Genotype Tissue Expression, rs12764498)
chr19_43205663_T_C_b38: PSG4
  SNP on Chromosome 19 (Genotype Tissue Expression, rs62116515)
